Relations of Homo sapiens CEP164 in MSigDB transcription factor motif sets, through Pathway Commons

CEP164 has its expression controlled by ELK1; ETS1; FOXN1; GABPA; GABPB2; MIF; STAT1.